Organism: Mus musculus
Source: Alliance of Genome Resources disease annotations
Evidence codes: IEA electronic annotation

Associated genes (5):
- Meis3 (Meis homeobox 3): implicated via orthology, IEA based on CUP9 (Sce)
- Meis2 (Meis homeobox 2): implicated via orthology, IEA based on CUP9 (Sce)
- Creb1 (cAMP responsive element binding protein 1): implicated via orthology, IEA based on Creb1 (Rno)
- Fosb (Fos B proto-oncogene, AP-1 transcription factor subunit): marker via orthology, IEA based on FOSB (Hsa)
- Meis1 (Meis homeobox 1): implicated via orthology, IEA based on CUP9 (Sce)

Further genes annotated to more specific terms (274):
Slc6a3 Ntsr1 Rptor Rapgef3 Nucb2 Trpc4 Tbx19 Gstt1 Akr1c21 Chrm2 Bmper Vegfa Ces1h Trpv1 Il6 Gstp2 Chrna6 Grk2 Mc4r Rad52 Il1rn Cyp2c29 Grm5 Cartpt Cyp2c39
Adcyap1 Calm1 Gad2 Atp2b1 Cpe Cyp2d22 Ngfr Cyp3a16 Trpc5 Angpt1 Chrna4 Npsr1 Hmgb1 Cyp3a41a Crhr1 Chrna7 Insr Smarca4 Dgcr8 Drd1 Fignl1 Lcp1 Gphn Nkain2 Chrna3
Chrnb3 Bdnf Tenm3 Cyp2a4 Avpr1b Akr1c20 Cyp2d26 Trpc1 Ccser1 Htr1b Tph2 Prmt6 Ago2 Fmn1 Trpc6 Kcnj6 Ces1c Pnoc Cyp3a44 Drd4 Slc1a2 Gal Dbi Ahr Rgs6
Cacna2d1 Homer1 Ces1b Crhbp Gabra2 Chrna5 Mgll Cyp2b10 Mapk3 Cyp2d40 Fadd Gria1 Fkbp5 Ngf Bmal1 Avp Fas Mapk1 Gdnf Th Akr1c12 Gabrg2 Rps6kb1 Ap2m1 Manea
Drd3 Akr1c14 Crp Srd5a1 Trpc7 Homer2 Cyp3a41b Plcb4 Akr1cl Hcrt Grin2b Napepld Npy1r Slc6a1 Npy Gstp1 Grin2a Bptf Cyp2e1 Cyp2d10 Comt Gria3 Gabbr1 Nts Igf1r
Cyp2b23 Bcl2 Cacna2d2 Ncam1 Cnr2 Ces1d Slc6a4 Ces1e Ctnnb1 Nr3c1 Mapt Ache Rps6kb2 Cdk20 Sirt1 Cyp2a22 Nrm Tlr2 Nr3c2 Lep Per2 Akr1c13 Alk Nps Ttc9
Ces1f Adra2a Adh1 Cyp2c38 Fos Akr1c6 Dlg4 Insrr Arc Cyp2b13 Gemin4 Nav3 Ntrk2 Smad3 Cyp2d9 Cyp2d34 Pknox2 Nsf Apc2 Calm3 Tlr4 Grin1 Prl Cyp2b9 Egfr
Rela Slc2a1 Ttc12 Ces1a Gabbr2 Bax Chrnb4 Ago1 Ankk1 Grm8 Npy2r Cyp2c37 Arrb2 Klhl5 Drd2 Dagla Akr1c18 Tas2r118 Oprm1 Gpsm1 Abat Apbb1 Egr1 Gabrb3 Nrg1
Cyp2d12 Trpc3 Chrm5 Ces1g Tph1 Sirt2 Rabep2 Gria2 Cacna2d4 Htr1a Ppbp Gabrd Vwf Camk4 Akt1 Bche Calm2 Cacna2d3 Grk6 Adh4 Ggt1 Pdyn Abcb1b Adra1a Oprk1
Srcin1 Fyn Cck Slc6a2 Ddc Cyp2d11 Oxtr Cacna1c Gstp3 Htr2c Tlr3 Chrna9 Sigmar1 Faah Acvr2a Kcnb2 Oprl1 Akr1c19 Abcb1a Penk App C3 Cyp3a11 Npy5r Cyp2a5
Tacr3 Slc29a1 Htr2a Oprd1 Bmal2 Grm2 Pde4b Aldh2 C9 Htr3a Crh Rgs4 Pomc Cyp2a12 Cyp2b19 Gad1 Slc7a11 Ar Nrxn3 Galr1 Cyp2c50 Cnr1 Lrrc7 Tnf

Disease: substance dependence
A substance-related disorder that involves the continued use of alcohol or other drugs despite problems related to use of the substance.
Identifier: DOID:9973
Synonyms: substance addiction
Parent terms: is a substance-related disorder
Child terms with annotated genes: alcohol dependence (164); nicotine dependence (84); drug dependence (154)
